Organism: Homo sapiens
Source: Enrichr library ARCHS4 Kinases Coexp
Set type: genes whose expression correlates most with the named gene across public RNA-seq samples
Resource: http://amp.pharm.mssm.edu/archs4

Genes (299):
FCRL5, FGF13, ZNF670-ZNF695, ZNF37BP, GYG2P1, ZNF621, ATXN3, SPATA6L, AC024560.3, ATP9B, HNRNPA1P54, ABCA9, EFHC1, SLFN12L, KYNU, AC009299.4, TCAF2, EFCAB3, ORC4, GLIPR1L2, INTU, BLOC1S6, ODF2L, KIR3DX1, SPINK9,
CECR7, PLEKHA5, CCDC30, RP11-455G16.1, MICAL3, ADGRF2P, FBXO15, CFAP54, MACF1, ZNF280D, CYSLTR1, HELB, C4orf36, ANKRD20A3P, SLC4A5, GPR137C, SYNE1, KCNK6, MBD5, RP11-381O7.3, KCNV1, AC073333.1, ASB3, C4BPB, GATAD1,
SSTR2, ABCC9, FOXD4L5, RPS6KA5, KCNE4, ZNF562, RP11-153M7.3, GRAMD4P3, HLA-V, LHFPL5, DOCK7, MCF2L2, ZNF471, SRGAP1, PCSK5, RP11-749H20.3, DELEC1, RNFT2, NEGR1, RP5-1000K24.2, DYNAP, RP11-10O17.1, GSTO2, HOOK3, RILPL2,
STK3, CSMD2, CCDC144A, PKD1L2, FTO, TPH2, ALG11, PGM5P2, GK5, ROCK1P1, HTRA4, AC008072.1, CYB5R5, MGAT4C, C12orf76, SULT1B1, TMEM45A, CLN5, KCNJ5, SPTLC3, MAB21L3, CYP46A1, RP11-526A4.1, NFAT5, ZNF585B,
CHST12, PCSK7, BBS5, MTRFR, CFLAR, MORC4, APOL4, POU2AF1, ASTN2, EFCAB6, ARL10, INO80C, RP11-124L9.2, RP5-1063M23.3, TMEM182, HECTD4, AC079753.4, TBC1D8B, NXNL2, CDKL5, CYB5R4, RP11-47I22.4, TRAPPC3L, BLTP1, CSPG4P12,
HLA-DQA1, AGO2, ANKRD20A19P, MROH7, KLF8, CEP43, METTL21A, OLA1P3, RP11-308D16.2, ZBTB37, TFPI, FLRT2, REV3L, SZT2, FAM241A, ZDHHC15, YIPF4, USP8, RBMS2, WTIP, CRYBB2P1, XRCC2, B4GALNT2, WDPCP, TIGD1,
MC2R, DGKH, TMEM192, RGPD6, SMAD2, AOPEP, FAM221A, TTC34, RASEF, SLC9A4, MRTFB, ARHGEF9, ASPA, KLRD1, ANKLE1, BTBD19, AAK1, ZNF264, GNRHR2, DNM1P51, AL136097.1, AL023806.1, MIPOL1, RP11-574M7.1, TTC7B,
HTN1, SHISA9, SMG1, ZNF8, CFAP69, ATP10B, ASH1L, AP002962.1, FAM47E, CSMD1, CCDC125, SHROOM4, SFT2D2, ZBTB8B, GSTM2, SLC14A2, PPIAL4G, LINC02898, FSIP2, ZNF506, CAPS2, TEX35, ZNF37A, ERVW-1, VPS13B,
MYLK3, ARL17A, AGO3, ARHGAP28, TOGARAM2, GALR1, STK33, OR11A1, PATE4, CMSS1, EPPIN, LDHAL6CP, ZNF26, ADAM32, XAF1, RP11-307A17.2, HERC2P8, GARRE1, CCDC122, EFCAB12, ACOT11, AC009060.1, CACNA1C, NEDD4, C2CD3,
NAV3, KIAA1328, DNAJC10, CA5A, POLR2J3, EPB41L4A, KCNB1, STARD9, CNTNAP3B, DDHD1, KANK2, ZNF519, RP11-814E24.1, CFAP92, ZC3H11D, RPAP2, CSTPP1, KIAA2012, SEPTIN7P2, UNC80, SLC35E3, FAM228B, POTEC, FOXL2NB, RILPL1,
CCDC169, GOLGA2P5, SHC4, NOPCHAP1, IGFL4, ALPK1, ZNF445, RP11-484L7.2, DPY19L2P2, KPNA5, DST, ANKRD36BP2, HLA-L, CYP3A5, RP11-536C10.3, PARP15, WFDC1, CACNA1A, CLIP1, TMEM212, GADL1, MYORG, PDP2, HTN3, TMC2,
SOD2, TEX9, SRD5A1, SLC22A20P, ZNF333, PCDHA4, FRK, CNKSR3, MPV17L, ZSCAN30, NTRK3, ARHGEF12, UTS2B, RNF115, KCNC4, CEP89, REXO1L1P, AKR1B15, ZNF780A, FAM169BP, TCTN1, PEX26, LPP, PUS7L

Gene set: PEAK1 human kinase ARCHS4 coexpression
